# positive regulation of synaptic vesicle endocytosis

Organism: Rattus norvegicus
Source: Gene Ontology annotations
Aspect: biological process
Evidence codes: IEA electronic annotation; IMP mutant phenotype; ISO sequence orthology; ISS sequence or structural similarity

Any process that activates or increases the frequency, rate or extent of synaptic vesicle endocytosis.

Genes annotated directly (13):
- Tor1a (torsin family 1, member A): involved in, ISS; IEA; ISO
- Snap91 (synaptosome associated protein 91): involved in, IMP PMID:21808019; IEA
- Ppp3cc (protein phosphatase 3 catalytic subunit gamma): involved in, IMP PMID:26627835
- Nlgn1 (neuroligin 1): involved in, IMP PMID:19628693; ISO
- Mff (mitochondrial fission factor): involved in, IMP PMID:23792689
- Lrrk2 (leucine-rich repeat kinase 2): involved in, IMP PMID:18445495
- Ap2m1 (adaptor related protein complex 2 subunit mu 1): involved in, IMP PMID:19762466
- Sh3gl1 (SH3 domain containing GRB2 like 1, endophilin A2): involved in, IMP PMID:14532001
- Picalm (phosphatidylinositol binding clathrin assembly protein): involved in, IMP PMID:21808019; IEA
- Dnm1l (dynamin 1-like): involved in, IMP PMID:23792689
- Bcl2l1 (Bcl2-like 1): involved in, IMP PMID:23792689
- Abca13 (ATP binding cassette subfamily A member 13): involved in, IEA; ISO
- Dnm1 (dynamin 1): involved in, IMP PMID:17437541

Identifier: GO:1900244
Synonyms: up regulation of synaptic vesicle endocytosis; up-regulation of synaptic vesicle endocytosis; upregulation of synaptic vesicle endocytosis
Parent terms: is a positive regulation of endocytosis; is a regulation of synaptic vesicle endocytosis; is a positive regulation of synaptic vesicle recycling
Regulates: positively regulates synaptic vesicle endocytosis
